Organism: Homo sapiens
Source: GenCC gene-disease validity submissions

Genes (1):
- BSND (barttin CLCNK type accessory subunit beta): definitive (autosomal recessive, ClinGen) PMID:11687798 PMID:11734858; strong (autosomal recessive, Labcorp Genetics (formerly Invitae)) PMID:251328 PMID:251442; definitive (autosomal recessive, G2P) PMID:11687798 PMID:12574213; strong (autosomal recessive, PanelApp Australia) PMID:11687798 PMID:12574213; 1 more

Disease: Bartter disease type 4A
Identifier: MONDO:0011242
